GO term: keratan sulfotransferase activity
Species: Macaca mulatta
Database: Gene Ontology annotations
Description: Catalysis of the reaction: 3'-phosphoadenosine 5'-phosphosulfate + keratan = adenosine 3',5'-bisphosphate + keratan 6'-sulfate.
Identifier: GO:0045130
Synonyms: keratan sulfate Gal-6-sulfotransferase activity; keratan sulphotransferase activity
Parent terms: is a proteoglycan sulfotransferase activity
Aspect: molecular function
Evidence codes: IBA biological aspect of ancestor; IEA electronic annotation

Genes annotated directly (3):
- CHST1 (carbohydrate sulfotransferase 1): enables, IEA
- CHST3 (carbohydrate sulfotransferase 3): enables, IEA
- CHST6 (carbohydrate sulfotransferase 6): enables, IBA; IEA
